Organism: Bos taurus
Source: Gene Ontology annotations
Aspect: biological process
Evidence codes: IEA electronic annotation

Genes annotated directly (1):
- CD80 (CD80 molecule): involved in, IEA

Further genes annotated to more specific terms (13):
- KLRD1 (killer cell lectin-like receptor subfamily D, member 1)
- MAPK3 (mitogen-activated protein kinase 3)
- IL4I1 (interleukin 4 induced 1)
- LAG3 (lymphocyte activating 3)
- FOXP3 (forkhead box P3)
- TBX21 (T-box transcription factor 21)
- PTPRC (protein tyrosine phosphatase receptor type C)
- CD274 (CD274 molecule)
- USP5 (ubiquitin specific peptidase 5)
- NCKAP1L (NCK associated protein 1 like)
- SMAD7 (SMAD family member 7)
- PDCD1 (programmed cell death 1)
- UFL1 (UFM1 specific ligase 1)

GO term: negative regulation of T cell mediated immunity
Any process that stops, prevents, or reduces the frequency, rate, or extent of T cell mediated immunity.
Identifier: GO:0002710
Synonyms: down regulation of T cell mediated immunity; down-regulation of T cell mediated immunity; downregulation of T cell mediated immunity; negative regulation of T lymphocyte mediated immunity; negative regulation of T-cell mediated immunity; negative regulation of T-lymphocyte mediated immunity
Parent terms: is a negative regulation of lymphocyte mediated immunity; is a regulation of T cell mediated immunity; is a negative regulation of adaptive immune response based on somatic recombination of immune receptors built from immunoglobulin superfamily domains
Regulates: negatively regulates T cell mediated immunity
Child terms with annotated genes: negative regulation of T cell mediated cytotoxicity (3); negative regulation of T cell cytokine production (3); negative regulation of T cell mediated immune response to tumor cell (7)
